Organism: Homo sapiens
Source: Probes & Drugs

Targets (5):
- KMT2A (lysine methyltransferase 2A): biochemical pActivity 4.1
- NFO: biochemical pActivity 4.75
- OPRK1 (opioid receptor kappa 1): biochemical pActivity 6.18
- PTGS1 (prostaglandin-endoperoxide synthase 1): antagonist; biochemical pActivity 4.63
- PTGS2 (prostaglandin-endoperoxide synthase 2): antagonist; biochemical pActivity 5.0

Compound: LOXOPROFEN
